# HECTD1

Organism: Homo sapiens
Source: Enrichr library BioPlex 2017
Set type: proteins that physically interact with the named protein or belong to its complex
Resource: http://bioplex.hms.harvard.edu/

Genes (11):
- AARSD1 (alanyl-tRNA synthetase domain containing 1)
- BMP15 (bone morphogenetic protein 15)
- CAMKMT (calmodulin-lysine N-methyltransferase)
- CAPN6 (calpain 6)
- CINP (cyclin dependent kinase 2 interacting protein)
- EPB41L5 (erythrocyte membrane protein band 4.1 like 5)
- GMNN (geminin DNA replication inhibitor)
- HIF1AN (hypoxia inducible factor 1 subunit alpha inhibitor)
- TTLL1 (TTL family tubulin polyglutamylase complex subunit L1)
- ZNF223 (zinc finger protein 223)
- ZNF695 (zinc finger protein 695)
